Organism: Homo sapiens
Source: Rat Genome Database disease ontology annotations
Evidence codes: EXP inferred from experiment; IAGP association of genotype and phenotype

Genes annotated directly (3):
- CASK (calcium/calmodulin dependent serine protein kinase): EXP from CTD; IAGP PMID:19200522; IAGP from ClinVar PMID:25741868
- FLNA (filamin A): EXP from CTD PMID:17632775
- MED12 (mediator complex subunit 12): EXP from CTD PMID:17334363; IAGP from ClinVar PMID:16199547; IAGP PMID:17334363; 11 more

Disease: FG syndrome
A syndrome characterized by retardation, hyperactivity, hypotonia, broad thumbs, big first toes and a characteristic facial appearance including macrocephaly and has an X-linked recessive inheritance pattern.
Identifier: DOID:14711
Synonyms: FGS; Keller syndrome; OKS; Opitz-Kaveggia syndrome
Parent terms: is a X-linked recessive disease; is a imperforate anus; is a syndrome; is a Constipation; is a Agenesis of Corpus Callosum; is a Muscle Hypotonia; is a X-Linked Intellectual Developmental Disorders
Child terms with annotated genes: FG Syndrome 4 (1); FG Syndrome 2 (1); FG Syndrome 1 (1)
